# nonribosomal peptide biosynthetic process

Organism: Canis lupus familiaris
Source: Gene Ontology annotations
Aspect: biological process
Evidence codes: IEA electronic annotation

The biosynthetic process in which peptide bond formation occurs in the absence of the translational machinery. Examples include the synthesis of antibiotic peptides, and glutathione.

Genes annotated directly (1):
- CNDP2 (carnosine dipeptidase 2): involved in, IEA

Further genes annotated to more specific terms (7):
AASDH, BDH2, GCLC, GCLM, GSS, MGST2, SLC1A1

Identifier: GO:0019184
Synonyms: non-ribosomal peptide biosynthesis; non-ribosomal peptide biosynthetic process; non-ribosomal peptide formation; non-ribosomal peptide synthesis; nonribosomal peptide anabolism; nonribosomal peptide biosynthesis
Parent terms: is a peptide biosynthetic process
Child terms with annotated genes: glutathione biosynthetic process (5); siderophore biosynthetic process (1); amino acid activation for nonribosomal peptide biosynthetic process (1)
